OVOL3 (ovo like zinc finger 3)
Homo sapiens, ChEA3 tissue library, osteoblast

Content: genes co-expressed with the factor in samples of this tissue

Co-expressed genes (300):
RP11-746P2.3, HMGB1P44, SFTPA1, POLR1B, OR51I2, RPS21P1, RAET1L, RP11-397G17.1, POM121L10P, OR5F1, RP11-325P15.2, AC007677.2, AF241726.2, ARL2BPP8, KCTD10P1, MTND6P2, RP1-161N10.1, RP11-393I23.3, RP11-820I16.2, RP3-419C19.3, RP4-620F22.3, RPS29P6, VN1R69P, NACAP6, NME1P1,
AC010894.4, RP11-312A15.3, RP11-760D2.12, S100A11P1, SEPTIN14P12, NXPH2, RBBP4, PRAMEF18, RP11-63P12.2, MSH6, TGS1, RP11-669B18.1, ACTL9, FEZF1, HIGD1AP14, PRR13P3, RP4-680D5.4, RP11-640I15.2, CPNE9, RP3-393E18.3, FSCB, MTND6P16, MZT1P1, NUCLEOLINP2, LRCOL1,
RP11-382B18.6, ANKRD63, OR4X2, RP11-640B6.1, RP3-477M7.6, NUP160, IL37, SAXO2, RP11-75L1.6, TIPE3, XRCC5, IPO9, HSP90AA1, KCNJ18, SOX1, F13B, UNG, DNA2, CSTF2T, HACD3, MCMBP, RP11-336N8.3, AQR, CDCA7, TTI1,
MESP2, RFWD3, MACROH2A1, EZR, KIR2DS4, POLR2B, BRD7P1, DHX9, MTND2P18, RP11-286B5.1, SPRR2F, RSL24D1P3, MTND5P4, HNRNPA1P74, SF3B3, SPATA31A1, L3MBTL2, RBL1, RPL23AP72, PALB2, DGKK, HNRNPA1P64, KRT18P25, RP3-393P12.1, PRPF8,
SCGB2A2, AC098592.6, TRMT112P7, ENO1P2, BTBD6P1, NOL11, NVL, GART, SNRPGP8, YWHAQ, S100A5, UBR7, VWFP1, AC064850.4, YWHAE, STARD8, RP11-15H20.8, TXNP1, BTBD7P2, CTD-2193P3.1, TTF2, RGPD4, RP11-554D14.1, CASS4, RP11-543E8.2,
PARP1, DRD2, INSM1, OAS3, CEP85, NOC3L, KLHL23, PFAS, TUBA1B, AP005242.1, RPLP0P7, CRYGD, RPS4XP21, RP11-58K22.2, CKMT1A, ZNF488, ACTR5, NUP107, RP11-307I14.2, ARL4AP1, ADAM7, ORC1, TOPBP1, TUBGCP4, LRPPRC,
RP11-344H11.5, SOWAHA, IGKV1OR2-108, AC008173.1, CIBAR1P1, ZNF519P4, LBR, CDCA7L, HNRNPK, KPNA2, ILF2, NUP155, CTD-2224J9.7, RP11-466F5.9, ASCL3, WDR75, ACTG1, MTHFD1, NSD2, C10orf95, BRME1, IPO11, CABP7, FAM169A, IGHV1OR15-6,
OR4A7P, AC009414.1, MED22, ZNF861P, DUX4L27, CKMT1B, MCM3, COTL1P2, NUP85, HNRNPA1P31, EIF4EBP2P1, IGKJ3, RP11-162D9.1, RP11-681H10.1, RP11-753G20.2, PLSCR5, WBP1LP8, XRCC6, OR2B8, NMT1, RHEBP3, IGHV3-23, ARL6IP1, VWA5B2, AMPD1,
PDCD2L, TTLL4, NCAPD2, CAD, JCHAINP1, PAK1, PTMA, BARD1, TIMELESS, IRF5, MTA2, KATNBL1P3, NUP93, CREB3L4, HNRNPA3P10, GCM2, TUBB8P3, NUP205, NUDT21, WDR76, CLUH, EFTUD2, TNFRSF8, PLAAT5, ABT1P1,
LCN2, KCNJ4, RP11-109M19.4, CTD-2555K7.1, GEMIN4, RP11-681L4.1, ERCC3, ADGRF5P2, RPA1, SNRNP200, TMEM201, ZNF849P, NUP210, PTCD3, FUBP1, CMTR1, RNF2P1, THOC3, XPO5, RASSF5, RPL10L, NAT10, ENTREP2, RP11-558O12.1, IPO5P1,
GINS1, RBMX, RP11-139F4.2, CCNE2, SALL2, CPVL, PUDP, RP11-486E2.1, IGHM, LYPLA1P2, CACNG6, NFE2L3, DHX8, TRAP1, POLD3, GEMIN5, DHX37, RP3-468B3.4, TRBV21OR9-2, ARRB1, RP11-345J4.6, NDC1, CSE1L, SLC25A39P2, KBTBD4,
TOP3A, RP11-736N17.11, ANAPC1, MCM2, TMPOP2, RP11-109P14.8, TTLL12, ZNF887P, TOP2A, POLR1E, DDX12P, ACAD9, CLUHP5, IL2RB, FANCG, NOLC1, DDX51, CTD-2318O12.1, IGKV1D-39, RP1-140J1.4, MTND5P30, RMI2, PRPF19, TMT1AP1, EED
